PE(P-18:1(11Z)/18:4(6Z,9Z,12Z,15Z))
Homo sapiens, Harmonizome dataset HMDB Metabolites of Enzymes

Link: http://www.hmdb.ca/metabolites/HMDB11412
Set type: metabolite
Association: protein-metabolite associations by manual literature curation
Measurement: association by literature curation

Genes (30):
ABHD4, ATP10A, ATP10B, ATP10D, ATP11A, ATP11B, ATP11C, ATP8A1, ATP8A2, ATP8B1, ATP8B2, ATP8B3, ATP8B4, ATP9A, CEPT1, NAPEPLD, PEBP1, PEBP4, PISD, PLD1, PLD2, PLD3, PLD4, PLSCR1, PLSCR2,
PLSCR3, PLSCR4, PLSCR5, PLTP, SELENOI
